dhps
Homo sapiens, Harmonizome dataset GeneRIF Biological Term Annotations

deoxyhypusine synthase. This gene encodes a protein that is required for the formation of hypusine, a unique amino acid formed by the posttranslational modification of only one protein, eukaryotic translation initiation factor 5A. The encoded protein catalyzes the first step in hypusine formation by transferring the butylamine moiety of spermidine to a specific lysine residue of the eukaryotic translation initiation factor 5A precursor, forming an intermediate deoxyhypusine residue. Alternatively spliced transcript variants encoding multiple isoforms have been observed for this gene. [provided by RefSeq, May 2011] (NCBI Entrez Gene Database, 1725)

Set type: biological term
Association: gene-biological term associations from literature-supported statements describing functions of genes
Measurement: association by literature curation

Genes (4):
- DHPS (deoxyhypusine synthase)
- DHFR (dihydrofolate reductase)
- WDR83 (WD repeat domain 83)
- APP (amyloid beta precursor protein)
